Organism: Homo sapiens
Source: Enrichr library Rare Diseases AutoRIF ARCHS4 Predictions
Set type: genes associated with a disease
Resource: https://amp.pharm.mssm.edu/geneshot/

Genes (200):
AP3D1, ARHGAP35, ARID1A, ATN1, ATXN2L, BAG6, BAHCC1, BLTP2, BTBD2, CAD, CAPRIN1, CARM1, CBX2, CCAR2, CCNF, CDK16, CDK2, CDT1, CELSR3, CHD4, CHERP, CHTF18, CIZ1, CKAP5, CKB,
CLUH, CNOT1, CNOT3, CPSF7, CSNK1E, CTB-50L17.10, DBN1, DCAF15, DDB1, DDX11, DDX54, DHX37, DHX9, DIDO1, DVL2, DVL3, DYNC1H1, E2F1, EEF2, EHMT2, EIF3B, EIF3C, EIF4G1, EP400, ESPL1,
FBXL19, FKBP4, FOXM1, FUS, GANAB, GATAD2A, GCN1, GNAT1, GNB1, GPS1, GSE1, GSK3A, GTF2I, GTF3C1, H2AX, HCFC1, HDGF, HMG20B, HNRNPA0, HNRNPA3, HNRNPAB, HNRNPK, HNRNPL, HNRNPM, HNRNPU,
HNRNPUL1, HUWE1, ILF3, INCENP, INTS1, KDM5C, KHDRBS1, KHSRP, KIFC1, KPNB1, LIG1, LMNB1, LMNB2, LONP1, MARCKSL1, MAZ, MBD3, MCM2, MCM4, MCM7, MTA1, MTCL2, MYBBP1A, MYBL2, NACC1,
NCAPD2, NCAPD3, NELFB, NONO, NSD2, NUMA1, NUP205, PAQR4, PARP1, PCBP4, PCNX3, PHRF1, PIP5K1A, PKMYT1, PLCG1, PODXL2, POLD1, POLE, POLR2A, POM121, POM121C, PPP5C, PRKDC, PRMT1, PRPF19,
PRPF8, PRR12, PRRC2A, PRRC2B, PSMD3, PTBP1, PTMS, PTOV1, PTPRS, PTPRU, RAC3, RAI1, RALY, RANGAP1, RAVER1, RBM10, RBM15B, RCC2, REPIN1, RNF40, RRP1B, SCRIB, SEC16A, SENP3, SF1,
SF3A2, SF3B3, SFPQ, SMARCA4, SMARCB1, SMARCC1, SMARCC2, SMARCD1, SMC1A, SMG5, SMPD4, SNRNP200, SNRPA, SPINDOC, SRCAP, SREBF2, SRRM2, SRRT, SSRP1, STRN4, TAF15, TAOK2, TBC1D16, TBCD, TCF3,
THOP1, TICRR, TMEM201, TMPO, TNPO2, TOMM40, TONSL, TRAF7, TRIM28, TRRAP, TTLL12, TUBB, U2AF2, UBA1, UBE2S, UBTF, USP5, VARS1, WDR5, WIZ, YBX1, YLPM1, ZBTB12, ZC3H7B, ZNF664

Gene list: Diffuse idiopathic pulmonary neuroendocrine cell hyperplasia
